absent gamma-delta T cells
Mus musculus, Mouse Genome Informatics, Mammalian Phenotype annotations of single-gene genotypes

absence of immature or mature T cells expressing an gamma-delta T cell receptor complex

Identifier: MP:0008348
Synonyms: absent gamma-delta T lymphocyte; absent gamma-delta T-cell; absent gamma-delta T-lymphocyte
Parent terms: is a decreased gamma-delta T cell number

Genes whose perturbation gives this phenotype (6):
- Il17a (interleukin 17A): Il17a/Il17f<tm1.1Impr>/Il17a/Il17f<tm1.1Impr> PMID:22770884
- Il17f (interleukin 17F): Il17a/Il17f<tm1.1Impr>/Il17a/Il17f<tm1.1Impr> PMID:22770884
- Il2rg (interleukin 2 receptor, gamma chain): Il2rg<tm1Cgn>/Y PMID:9334367; Il2rg<tm1Wjl>/Y PMID:7697543
- Tcrb (T cell receptor beta chain): Tcrb<Ln3Jae>/Tcrb<+> PMID:17617584
- Tcrd (T cell receptor delta chain): Tcrd<tm1Mom>/Tcrd<tm1Mom> PMID:8381716
- Tcrg (T cell receptor gamma chain): Tcrg<tm1.1Hish>/Tcrg<tm1.1Hish> PMID:18242214
